GO term: blood vessel endothelial cell proliferation involved in sprouting angiogenesis
Species: Canis lupus familiaris
Database: Gene Ontology annotations
Description: The multiplication or reproduction of blood vessel endothelial cells, resulting in the expansion of a cell population contributing to sprouting angiogenesis.
Identifier: GO:0002043
Parent terms: is a endothelial cell proliferation; part of sprouting angiogenesis
Aspect: biological process
Evidence codes: IBA biological aspect of ancestor; IEA electronic annotation

Genes annotated directly (4):
- BMP4 (bone morphogenetic protein 4): involved in, IEA
- BMPER (BMP binding endothelial regulator): involved in, IEA
- ITGB1BP1 (integrin subunit beta 1 binding protein 1): involved in, IEA
- NRARP (NOTCH regulated ankyrin repeat protein): involved in, IBA
